Gene set: Prostate-basal cell of prostate epithelium
Species: Homo sapiens
Database: Harmonizome dataset Tabula Sapiens Gene-Cell Associations
Description: basal cell of prostate epithelium from prostate associated with CL_0002341 (Tabula Sapiens)
Set type: cell type
Association: gene-cell type associations by differential expression of gene across cell types
Measurement: gene expression by RNA-seq

Genes (100):
TG SPINK2 ARK2C APOL1 HCAR2 HCAR3 SYT2 OR7C1 EDARADD DLGAP1 BTG2 ATF3 ANAPC4 HOXB3 ADGRD2 ENPP1 RAB11FIP2 CYSLTR2 TBC1D8 PHF8 FAM181B GBP1 GATA3 SCARA3 CRTC1
IL20 KIAA1549 TOB1 TNS4 TMTC2 PDK4 WWC3 CROT ATP11C ZNF888 MFSD6 TRIM35 PAQR7 DLK2 ZC3H12A DLG5 SGK1 GJC2 WNT9B NWD1 ZNF846 NDRG4 SP6 IFIT3 ELOVL5
PPP1R15A CPAMD8 ARHGAP6 NRG2 ZFP36 AMOT OXR1 HOXB5 EGR1 PIK3C2G ANO1 KLF6 IER2 NTN5 SNAPC1 ACSL6 HS6ST1 MAG PRDM11 HOXD4 NRXN3 PXYLP1 COL23A1 TCEAL4 MSI2
SMYD4 RIPK4 SLC38A11 IFITM10 ARHGEF37 GSTM2 BATF2 ZFP36L1 HEXIM1 PLLP SOX13 ASCL2 RGL3 SLC25A25 HOXB8 ABCC3 CSRNP1 FOSB FCRLB FOS AFAP1L2 HOXB7 LIMA1 PTPRM HOXB9
